# Narrow small joints of the hand

Organism: Homo sapiens
Source: Human Phenotype Ontology gene annotations

Genes with this phenotype in their diseases (1):
- CCN6 (cellular communication network factor 6): Progressive pseudorheumatoid dysplasia (ORPHA:1159, very frequent)

Identifier: HP:0004267
Parent terms: is a Abnormal phalangeal joint morphology of the hand
